G94831VI
Homo sapiens, Enrichr library GlyGen Glycosylated Proteins 2022

Set type: proteins carrying a glycan
Resource: https://www.glygen.org/

Genes (11):
- SCARB2 (scavenger receptor class B member 2)
- LAMP1 (lysosome associated membrane protein 1)
- SLC3A2 (solute carrier family 3 member 2)
- LUM (lumican)
- ATP1B1 (ATPase Na+/K+ transporting subunit beta 1)
- P3H1 (prolyl 3-hydroxylase 1)
- CD59 (CD59 molecule (CD59 blood group))
- ITGB1 (integrin subunit beta 1)
- LTBP1 (latent transforming growth factor beta binding protein 1)
- LAMP2 (lysosome associated membrane protein 2)
- CD44 (CD44 molecule (IN blood group))
